Structure: embryonic/larval frontal ganglion
Species: Drosophila melanogaster
Database: Alliance of Genome Resources curated wild-type expression
Description: A small paired ganglion of the embryonic and larval stomatogastric nervous system. At embryonic stage 17, it consists of approximately 25-30 neurons that form a U-shaped ganglion wedged between the anterior aspect of the brain hemispheres and the dorsal pharynx, and that have formed axons. The somata of the neurons surround a sparse neuropil domain and are enclosed in a glial sheath. Lateral projections from these neurons form the frontal connective. Medial projections that turn anteriorly on reaching the midline form the frontal nerve. Medial projections that turn posteriorly on reaching the midline form the recurrent nerve.
Identifier: FBbt:00002629
Synonyms: FNJ; frontal nerve junction; larval frontal ganglion
Parent terms: is a frontal ganglion; is a anterior ectoderm derivative; part of embryonic/larval stomatogastric nervous system

Genes expressed here (2):
- Ret (Ret oncogene): (embryonic stage 17, RNA in situ) PMID:11158593; (embryonic stage 16, RNA in situ) PMID:11158593
- Gsc (Goosecoid): (embryonic stage 17, in situ reporter) PMID:26053861
